Signature: Prostate_Stanbrough06_20genes
Species: Homo sapiens
Database: GeneSigDB
Description: Table 1. Prediction analysis for microarrays of top 20 genes predictive of primary versus metastatic androgen-independent prostate cancer
Tissue: Prostate
Study organism: Human
Platform: affy_U133A
Source paper: PMID 16510604, Table11

Genes (20):
- RDH11 (retinol dehydrogenase 11)
- PAFAH1B1 (platelet activating factor acetylhydrolase 1b regulatory subunit 1)
- MYLK (myosin light chain kinase)
- RPL11 (ribosomal protein L11)
- KLK3 (kallikrein related peptidase 3)
- DDAH1 (dimethylarginine dimethylaminohydrolase 1)
- PART1 (prostate androgen-regulated transcript 1)
- ACTA2 (actin alpha 2, smooth muscle)
- SORD (sorbitol dehydrogenase)
- ACP3 (acid phosphatase 3)
- TACSTD2 (tumor associated calcium signal transducer 2)
- SET (SET nuclear proto-oncogene)
- MYH11 (myosin heavy chain 11)
- ALDH1A3 (aldehyde dehydrogenase 1 family member A3)
- COL1A2 (collagen type I alpha 2 chain)
- CSRP1 (cysteine and glycine rich protein 1)
- TAOK3 (TAO kinase 3)
- KRT18 (keratin 18)
- KLK2 (kallikrein related peptidase 2)
- NKX3-1 (NK3 homeobox 1)
